Relations of Homo sapiens TCF12 in MSigDB transcription factor motif sets, through Pathway Commons

TCF12 controls expression of AAK1; ABHD4; ACTB; ACTG2; ACVR1; ADAMTS8; ADGRB3; ADGRL3; AGBL5; ALK; ANGEL1; ANGPTL2; ANXA8; APBA3; ARHGEF2; ARHGEF5; ASTN1; ATXN7L2; BAZ2A; BCL2L2; BCL6; BRD4; BTF3P11; C1orf210; CACNB2.
TCF12 controls expression of CACNB3; CADPS; CATSPER2; CBFA2T2; CBFA2T3; CCDC26; CCDC65; CCND2; CDC42SE1; CDK5R2; CELF3; CHID1; CKM; CLEC14A; CLVS1; CMKLR2; CNTN2; COL16A1; COLEC12; CREB3L1; CSMD3; CTXN1; CYP2F1; CYTH3; DAAM1.
TCF12 controls expression of DHRS3; DLG2; DOCK6; DOK3; DPCD; DTX1; DVL3; EFNA1; ELN; EN1; EPN3; ERBB3; FAAP100; FBRS; FBXL20; FBXO5; FMO5; FNDC5; GABPB2; GADD45G; GAS7; GATA3; GFI1; GNB3; GOLPH3L.
TCF12 controls expression of GPD1; GPR162; GPR37L1; GPR62; GREB1L; GRIK3; GRIN2B; GRIN2D; H2AC7; H2BC3; H2BC7; H3C3; H3C4; HID1; HMGN2; HOOK1; HOXA3; HOXC12; HOXC4; HPCA; HSD11B1; IGF1; IL34; IMPG1; ITGB1BP2.
TCF12 controls expression of ITSN1; KCNH2; KCNH3; KCNJ2; KCNMB3; KCNQ5; KCNS3; KDM2A; KIRREL2; KLF13; KLHDC8A; KLHL10; KLK13; KNCN; KSR2; KTN1; L1CAM; LMOD1; MACF1; MAN1A1; MAPK4; MDK; MED13; MIR22HG; MIR9-1HG.
TCF12 controls expression of MKNK2; MLIP; MLLT11; MOB3C; MRGPRF; MRPL54; MUSK; MYH3; MYLK; MYO18A; NANOS1; NDST2; NDST4; NFE2L1; NOL4; NOSIP; NR5A1; NT5C3B; NTNG2; NUDT18; NUTF2; OR10J1; ORAI3; PAX1; PDGFB.
TCF12 controls expression of PDK2; PDZK1; PGF; PLXNB3; PMP22; POLL; PPP2R3A; PRKAG1; PRKCB; PRMT6; PRR30; PRRG2; PSD; PSME3; PTPN7; RAB1B; RAB3A; RAPGEFL1; RARA; RASGEF1A; RASL12; RASSF8; RBMS3; RCOR2; RGS7.
TCF12 controls expression of RIN1; RIPOR1; RNF111; RNF121; RNF213; RPL4; RTKN; RTL9; RTN3; RUFY1; RUNX1T1; RXRG; S100A2; S100A8; SEMA7A; SEZ6; SH3BP1; SLC1A4; SLC1A7; SLC30A1; SMAD7; SOBP; SORBS1; SOX5; SPATS1.
TCF12 controls expression of SPECC1; SPMIP5; SPMIP8; SPOCK2; SRP54; SRPX; ST6GALNAC5; SUMO2; SUV39H2; SVIL; SYNC; SYT6; SYTL2; TBX6; TEFM; TFAP4; TGFB2; TGFB3; TLE3; TLNRD1; TMEM184A; TMEM255A; TMOD4; TNNT2; TNS1.
TCF12 controls expression of TPPP3; TRAF4; TRAPPC3; TRIM46; TRIM8; TRIP4; TRPC4; TSC22D4; TUBA4A; TUBA4B; UBE2D3; UBTF; UFM1; USP1; USP2; VEGFA; VN1R3; VSTM2A; WDR81; WNT2B; WNT6; XCL2; XPNPEP1; YTHDF2; ZMIZ1.
TCF12 controls expression of ZNF362; ZNF385A; ZNF593; ZNF646; ZNF668; ZRANB1; ZSWIM8.
TCF12 has its expression controlled by CEBPA; CEBPB; ELF2; ETS1; ETS2; ETV7; FOXF2; FOXM1; GABPA; GABPB2; GFI1; GTF2A1; GTF2A2; HNF1A; HNF4A; IRF7; JUN; LEF1; MAZ; MYB; MYOD1; MYOG; NHLH1; NR3C1; PAX2.
TCF12 has its expression controlled by PAX4; PDX1; POU2F1; REPIN1; RFX1; RUNX1; RUNX2; SOX5; SP1; SPI1; TAL1; TCF3; TCF4; VDR; ZBTB18; ZEB1.